Organism: Drosophila melanogaster
Source: Gene Ontology annotations
Aspect: biological process
Evidence codes: IEP expression pattern; IMP mutant phenotype

Genes annotated directly (8):
- CG13510 (uncharacterized protein): involved in, IEP PMID:16313561
- smp-30 (Senescence marker protein-30): involved in, IEP PMID:10817837; IMP PMID:20515514
- Hsp23 (Heat shock protein 23): involved in, IEP PMID:16313561
- CG10912 (uncharacterized protein): involved in, IEP PMID:16313561
- Hsp83 (Heat shock protein 83): involved in, IEP PMID:16313561
- CG8778 (uncharacterized protein): involved in, IEP PMID:16313561
- Hsp26 (Heat shock protein 26): involved in, IEP PMID:16313561
- Fst (Frost): involved in, IEP PMID:16313561

GO term: cold acclimation
Any process that increases freezing tolerance of an organism in response to low, nonfreezing temperatures.
Identifier: GO:0009631
Parent terms: is a response to cold
